Relations of Homo sapiens SNORA7A in curated interaction databases, through Pathway Commons

SNORA7A interacts with CAND1 (BioGRID) [PMID 21145461]; COPS5 (BioGRID) [PMID 21145461]; CUL1 (BioGRID) [PMID 21145461]; ZNF346 (BioGRID) [PMID 24778252].